# male infertility

Organism: Xenopus laevis
Source: Alliance of Genome Resources disease annotations
Evidence codes: IEA electronic annotation

The inability of the male to effect FERTILIZATION of an OVUM after a specified period of unprotected intercourse. Male sterility is permanent infertility.

Associated genes (6):
- rnf114.S (ring finger protein 114 S homeolog): marker via orthology, IEA based on RNF114 (Hsa)
- slc6a14.L (solute carrier family 6 member 14, gene 1 L homeolog): implicated via orthology, IEA based on SLC6A14 (Hsa)
- mthfr.L (methylenetetrahydrofolate reductase (NAD(P)H) L homeolog): implicated via orthology, IEA based on MTHFR (Hsa)
- rnf114.L (ring finger protein 114 L homeolog): marker via orthology, IEA based on RNF114 (Hsa)
- slc6a14.2.L (solute carrier family 6 member 14, gene 2 L homeolog): implicated via orthology, IEA based on SLC6A14 (Hsa)
- mthfr.S (methylenetetrahydrofolate reductase (NAD(P)H) S homeolog): implicated via orthology, IEA based on MTHFR (Hsa)

Further genes annotated to more specific terms (103):
adgrg2.L, adgrg2.S, ak7.S, ak9.L, armc2.L, atg4d.L, atg4d.S, brdt.S, catip.L, ccdc146.L, ccdc34.S, ccdc62.L, cep112.L, cfap206.L, cfap43.L, cfap44.L, cfap45.L, cfap45.S, cfap47.L, cfap52.L, cfap52.S, cfap54.L, cfap57.L, cfap58.L, cfap61.L,
cfap65.L, cfap69.S, cfap70.L, cftr.L, cftr.S, cldn2.L, dnah1.L, dnah10.L, dnah12.L, dnah2.L, dnali1.S, drc1.L, dzip1.L, ercc1.L, fancm.L, fbxo43.L, fbxo43.S, fkbp6.L, fshb.L, fshb.S, gcna.L, hnrnpl.L, hnrnpl.S, ift74.L, ift74.S,
klhl10.L, lrrc23.S, m1ap.L, mei1.L, meiob.L, mns1.L, mns1.S, mov10l1.L, msh4.L, msh5.L, nanos1.L, nr5a1.L, nr5a1.S, pmfbp1.L, ppp2r3c.L, qrich2.L, qrich2.S, rbbp7.L, rbbp7.S, septin12.L, septin12.S, septin4.L, six6os1.S, six6os1p.L, spag17.L,
spata22.L, spef2.L, spink2.L, spink2.S, srsf6.L, srsf6.S, stag3.L, stk33.L, stk33.S, sycp2.L, sycp2.S, sycp3.L, taf4b.S, taf4bp.L, tdrd9.L, tdrd9.S, tekt3.L, tekt3.S, terb1.L, tex11.L, tex15.L, tex15.S, tsga10.L, ttc21a.L, ttc29.L,
ttc29.S, xrcc2.S, zswim7.L

Identifier: DOID:12336
Synonyms: male sterility; male sub-fertility; male subfertility
Parent terms: is a male reproductive system disease; is a infertility
Child terms with annotated genes: Sertoli cell-only syndrome (2); visceral heterotaxy 9 (2); visceral heterotaxy 10 (2); visceral heterotaxy 11 (2); spermatogenic failure (87); azoospermia (20); oligospermia (3); Asthenozoospermia (1); Teratozoospermia (1)
